PMC2927346__F1
Homo sapiens, Harmonizome dataset PFOCR Pathway Figure Associations 2024

Irinotecan pharmacogenomics (Pathway Figure Optical Character Recognition, )

Study: PMC2927346
Link: https://pfocr.wikipathways.org/figures/PMC2927346__F1.html
Set type: pathway
Association: protein-pathway associations extracted from figures in published literature
Measurement: association by literature curation

Genes (13):
- ABCB1 (ATP binding cassette subfamily B member 1)
- ABCC2 (ATP binding cassette subfamily C member 2)
- ABCG2 (ATP binding cassette subfamily G member 2 (JR blood group))
- BCHE (butyrylcholinesterase)
- CES1 (carboxylesterase 1)
- CES2 (carboxylesterase 2)
- NFKB1 (nuclear factor kappa B subunit 1)
- TDP1 (tyrosyl-DNA phosphodiesterase 1)
- TOP1 (DNA topoisomerase I)
- UGT1A1 (UDP glucuronosyltransferase family 1 member A1)
- UGT1A3 (UDP glucuronosyltransferase family 1 member A3)
- UGT1A9 (UDP glucuronosyltransferase family 1 member A9)
- XRCC1 (X-ray repair cross complementing 1)
